Organism: Rattus norvegicus
Source: miRDB v6.0
Method: targets predicted by MirTarget, scored from 50 to 100; a score above 80 is most likely real

Predicted targets, score 80 to 90 (103):
- Abhd13 (abhydrolase domain containing 13)
- Abtb2 (ankyrin repeat and BTB domain containing 2)
- Adamts12 (ADAM metallopeptidase with thrombospondin type 1 motif, 12)
- Adcy5 (adenylate cyclase 5)
- Adgrl2 (adhesion G protein-coupled receptor L2)
- Adissp (adipose secreted signaling protein)
- Ago1 (argonaute RISC component 1)
- Apln (apelin)
- Arhgap12 (Rho GTPase activating protein 12)
- Arhgdia (Rho GDP dissociation inhibitor alpha)
- Arih1 (ariadne RBR E3 ubiquitin protein ligase 1)
- Armh4 (armadillo-like helical domain containing 4)
- Atp11a (ATPase phospholipid transporting 11A)
- Atp1b4 (ATPase Na+/K+ transporting family member beta 4)
- Axin2 (axin 2)
- Bmpr1a (bone morphogenetic protein receptor type 1A)
- Btrc (beta-transducin repeat containing E3 ubiquitin protein ligase)
- Capn6 (calpain 6)
- Cbfa2t3 (CBFA2/RUNX1 partner transcriptional co-repressor 3)
- Ccdc28a (coiled-coil domain containing 28A)
- Ccnt2 (cyclin T2)
- Cdc25a (cell division cycle 25A)
- Cdc37l1 (cell division cycle 37-like 1)
- Cdk8 (cyclin-dependent kinase 8)
- Clcn3 (Cl-/H+ antiporter 3)
- Clock (clock circadian regulator)
- Cmpk1 (cytidine/uridine monophosphate kinase 1)
- Cnot6l (CCR4-NOT transcription complex, subunit 6-like)
- Cpsf7 (cleavage and polyadenylation specific factor 7)
- Cyp26b1 (cytochrome P450, family 26, subfamily b, polypeptide 1)
- Dcaf7 (DDB1 and CUL4 associated factor 7)
- Ddx3x (DEAD-box helicase 3, X-linked)
- Dixdc1 (DIX domain containing 1)
- Dll1 (delta like canonical Notch ligand 1)
- Dsel (dermatan sulfate epimerase-like)
- Dync1li2 (dynein, cytoplasmic 1 light intermediate chain 2)
- Fasn (fatty acid synthase)
- Fermt2 (FERM domain containing kindlin 2)
- Fry (FRY microtubule binding protein)
- Glud1 (glutamate dehydrogenase 1)
- Helz (helicase with zinc finger)
- Hspa4l (heat shock protein family A (Hsp70) member 4 like)
- Iars1 (isoleucyl-tRNA synthetase 1)
- Ipo7 (importin 7)
- Ist1 (IST1 factor associated with ESCRT-III)
- Kbtbd2 (kelch repeat and BTB domain containing 2)
- Kcnq5 (potassium voltage-gated channel subfamily Q member 5)
- Kif1c (kinesin family member 1C)
- Kif5c (kinesin family member 5C)
- Lats1 (large tumor suppressor kinase 1)
- Lrig2 (leucine-rich repeats and immunoglobulin-like domains 2)
- Lurap1l (leucine rich adaptor protein 1-like)
- Man2a2 (mannosidase, alpha, class 2A, member 2)
- Map1lc3b (microtubule-associated protein 1 light chain 3 beta)
- Med26 (mediator complex subunit 26)
- Mesp2 (mesoderm posterior bHLH transcription factor 2)
- Mex3c (mex-3 RNA binding family member C)
- Mink1 (misshapen-like kinase 1)
- Mmachc (metabolism of cobalamin associated C)
- Mylk (myosin light chain kinase)
- Myt1l (myelin transcription factor 1-like)
- Nfatc3 (nuclear factor of activated T-cells 3)
- Nrbp1 (nuclear receptor binding protein 1)
- Nup50 (nucleoporin 50)
- Omg (oligodendrocyte-myelin glycoprotein)
- Pam (peptidylglycine alpha-amidating monooxygenase)
- Peli3 (pellino E3 ubiquitin protein ligase family member 3)
- Pip4p1 (phosphatidylinositol-4,5-bisphosphate 4-phosphatase 1)
- Plcxd2 (phosphatidylinositol-specific phospholipase C, X domain containing 2)
- Ppp1r11 (protein phosphatase 1, regulatory (inhibitor) subunit 11)
- Rab9b (RAB9B, member RAS oncogene family)
- Rapgef2 (Rap guanine nucleotide exchange factor 2)
- Rbm6 (RNA binding motif protein 6)
- Rere (arginine-glutamic acid dipeptide repeats)
- Ret (ret proto-oncogene)
- Rfx5 (regulatory factor X5)
- Rnf144b (ring finger protein 144B)
- Rps19bp1 (ribosomal protein S19 binding protein 1)
- Rreb1 (ras responsive element binding protein 1)
- S100pbp (S100P binding protein)
- Scoc (short coiled-coil protein)
- Sec14l4 (SEC14-like lipid binding 4)
- Sema6d (semaphorin 6D)
- Slit2 (slit guidance ligand 2)
- Socs6 (suppressor of cytokine signaling 6)
- Spag7 (sperm associated antigen 7)
- Sstr3 (somatostatin receptor 3)
- Stradb (STE20 related adaptor beta)
- Stxbp3 (syntaxin binding protein 3)
- Syde2 (synapse defective Rho GTPase homolog 2)
- Synj1 (synaptojanin 1)
- Tbl1xr1 (TBL1X/Y related 1)
- Tp53inp2 (tumor protein p53 inducible nuclear protein 2)
- Traf3 (Tnf receptor-associated factor 3)
- Wap (whey acidic protein)
- Wbp11 (WW domain binding protein 11)
- Wsb1 (WD repeat and SOCS box-containing 1)
- Xpo7 (exportin 7)
- Ywhah (tyrosine 3-monooxygenase/tryptophan 5-monooxygenase activation protein, eta)
- Zbtb46 (zinc finger and BTB domain containing 46)
- Zfp105 (zinc finger protein 105)
- Zfp362 (zinc finger protein 362)
- Zfp367 (zinc finger protein 367)

Predicted targets, score 90 to 100 (80):
- Aff4 (ALF transcription elongation factor 4)
- Ahcyl2 (adenosylhomocysteinase-like 2)
- Arl2 (ARF like GTPase 2)
- Ash1l (ASH1 like histone lysine methyltransferase)
- Bicd1 (BICD cargo adaptor 1)
- Borcs6 (BLOC-1 related complex subunit 6)
- C13h1orf21 (similar to human chromosome 1 open reading frame 21)
- C13h1orf74 (similar to human chromosome 1 open reading frame 74)
- Cacul1 (CDK2-associated, cullin domain 1)
- Capza2 (capping actin protein of muscle Z-line subunit alpha 2)
- Ccdc32 (coiled-coil domain containing 32)
- Ccne1 (cyclin E1)
- Cdca4 (cell division cycle associated 4)
- Cdk17 (cyclin-dependent kinase 17)
- Cfap45 (cilia and flagella associated protein 45)
- Chac1 (ChaC glutathione-specific gamma-glutamylcyclotransferase 1)
- Colq (collagen like tail subunit of asymmetric acetylcholinesterase)
- Crebrf (CREB3 regulatory factor)
- Dclk1 (doublecortin-like kinase 1)
- Entpd7 (ectonucleoside triphosphate diphosphohydrolase 7)
- Erlin2 (ER lipid raft associated 2)
- Higd1a (HIG1 hypoxia inducible domain family, member 1A)
- Islr (immunoglobulin superfamily containing leucine-rich repeat)
- Kif23 (kinesin family member 23)
- Lrrc32 (leucine rich repeat containing 32)
- Luzp1 (leucine zipper protein 1)
- Map2k1 (mitogen activated protein kinase kinase 1)
- Megf8 (multiple EGF-like-domains 8)
- Mgat4a (alpha-1,3-mannosyl-glycoprotein 4-beta-N-acetylglucosaminyltransferase A)
- Mob4 (MOB family member 4, phocein)
- N4bp1 (Nedd4 binding protein 1)
- Ncs1 (neuronal calcium sensor 1)
- Nectin1 (nectin cell adhesion molecule 1)
- Nuak2 (NUAK family kinase 2)
- Nup210 (nucleoporin 210)
- Otx1 (orthodenticle homeobox 1)
- Pafah1b1 (platelet-activating factor acetylhydrolase 1b, regulatory subunit 1)
- Pced1a (PC-esterase domain containing 1A)
- Phf19 (PHD finger protein 19)
- Pip4p2 (phosphatidylinositol-4,5-bisphosphate 4-phosphatase 2)
- Polr3f (RNA polymerase III subunit F)
- Prr16 (proline rich 16)
- Pth (parathyroid hormone)
- Pwwp2b (PWWP domain containing 2B)
- Rab10 (RAB10, member RAS oncogene family)
- Rai2 (retinoic acid induced 2)
- Reck (reversion-inducing-cysteine-rich protein with kazal motifs)
- Reep1 (receptor accessory protein 1)
- Rnf217 (ring finger protein 217)
- Sall1 (spalt-like transcription factor 1)
- Sec61a1 (SEC61 translocon subunit alpha 1)
- Sepsecs (Sep (O-phosphoserine) tRNA:Sec (selenocysteine) tRNA synthase)
- Slc12a2 (solute carrier family 12 member 2)
- Slc22a20 (solute carrier family 22 member 20)
- Smad7 (SMAD family member 7)
- Spsb4 (splA/ryanodine receptor domain and SOCS box containing 4)
- Spta1 (spectrin, alpha, erythrocytic 1)
- Sptbn2 (spectrin, beta, non-erythrocytic 2)
- Srpra (SRP receptor subunit alpha)
- Tbp (TATA box binding protein)
- Tbpl1 (TATA-box binding protein like 1)
- Tfap2a (transcription factor AP-2 alpha)
- Tgfbr3 (transforming growth factor beta receptor 3)
- Tlk1 (tousled-like kinase 1)
- Tll1 (tolloid-like 1)
- Tmem178b (transmembrane protein 178B)
- Tnrc6b (trinucleotide repeat containing adaptor 6B)
- Ube4b (ubiquitination factor E4B)
- Uqcrq (ubiquinol-cytochrome c reductase, complex III subunit VII)
- Usp42 (ubiquitin specific peptidase 42)
- Vegfa (vascular endothelial growth factor A)
- Wee1 (WEE1 G2 checkpoint kinase)
- Wipi2 (WD repeat domain, phosphoinositide interacting 2)
- Wnt7a (Wnt family member 7A)
- Ythdc1 (YTH N6-methyladenosine RNA binding protein C1)
- Zbtb39 (zinc finger and BTB domain containing 39)
- Zc2hc1a (zinc finger, C2HC-type containing 1A)
- Zfhx4 (zinc finger homeobox 4)
- Zfp622 (zinc finger protein 622)
- Zfyve1 (zinc finger FYVE-type containing 1)

Transcript models since retired from RefSeq, score 80 or more (1):
- NM_001107005

microRNA: rno-miR-195-5p
